# GO0005655 nucleolar ribonuclease p complex

Organism: Homo sapiens
Source: miEAA, miRWalk GO mature

microRNAs (13):
- hsa-miR-615-3p
- hsa-let-7b-5p
- hsa-miR-92a-3p
- hsa-miR-320a-3p
- hsa-miR-124-3p
- hsa-miR-324-5p
- hsa-miR-1-3p
- hsa-miR-128-3p
- hsa-miR-34a-5p
- hsa-miR-15a-5p
- hsa-miR-26b-5p
- hsa-miR-106b-5p
- hsa-miR-30a-5p
